# LDL LEVELS X LOOP DIURETICS USE INTERACTION

Organism: Homo sapiens
Source: Enrichr library GWAS Catalog 2025
Set type: genes mapped to variants associated with a trait
Resource: https://www.ebi.ac.uk/gwas

Genes (9):
- ATXN3 (ataxin 3)
- CPSF2 (cleavage and polyadenylation specific factor 2)
- HMGN3 (high mobility group nucleosomal binding domain 3)
- IRAK1BP1 (interleukin 1 receptor associated kinase 1 binding protein 1)
- NDUFB1 (NADH:ubiquinone oxidoreductase subunit B1)
- PAPSS1 (3'-phosphoadenosine 5'-phosphosulfate synthase 1)
- PHIP (PHIP subunit of CUL4-Ring ligase complex)
- SLC24A4 (solute carrier family 24 member 4)
- TRIP11 (thyroid hormone receptor interactor 11)
